Organism: Homo sapiens
Source: Probes & Drugs

Targets (8):
- MRCA: inhibitor; drug target
- DACC: inhibitor; drug target
- DACB: inhibitor; drug target
- FAP (fibroblast activation protein alpha): cellular pActivity 6.19
- FTSI: inhibitor; drug target
- MRDA: inhibitor; drug target
- MRCB: inhibitor; drug target
- DACA: inhibitor; drug target

Compound: TEBIPENEM PIVOXIL
